loose mitotic furrow early emb
Caenorhabditis elegans, WormBase phenotype annotations

Once formed, the mitotic furrow can "slide"laterally.

Identifier: WBPhenotype:0001131
Parent terms: is a cleavage furrow defective early emb

Genes whose perturbation gives this phenotype (8):
- mfap-1 (Microfibrillar-associated protein 1): (RNAi) WBPaper00005599
- tbg-1 (Tubulin gamma chain): (RNAi) WBPaper00005599
- spd-5 (Spindle-defective protein 5): (RNAi) WBPaper00005599
- rsa-1 (Serine/threonine-protein phosphatase 2A regulatory subunit rsa-1): (RNAi) WBPaper00005599
- mbk-2 (Dual specificity tyrosine-phosphorylation-regulated kinase mbk-2): (RNAi) WBPaper00005599
- taf-5 (Transcription initiation factor TFIID subunit 5): (RNAi) WBPaper00005599
- klp-18 (Kinesin motor domain-containing protein): (RNAi) WBPaper00005599
- rga-3 (Rho-GAP domain-containing protein): (RNAi) WBPaper00005599
